# shmoo formation: increased rate

Organism: Saccharomyces cerevisiae S288C
Source: Saccharomyces Genome Database phenotype annotations

An alteration of morphology such that the cell has a mating projection, formed in response to mating pheromone by cells of Saccharomyces and other fungi with similar life cycles. Named after the Al Capp cartoon character, whose shape it resembles.

Genes whose perturbation gives this phenotype (5):
- CSN9 (Csn9p): null, classical genetics, increased rate and extent of shmoo formation PMID:12446563
- RRI1 (COP9 signalosome catalytic subunit RRI1): null, classical genetics, increased rate and extent of shmoo formation PMID:12446563
- RRI2 (Rri2p): null, classical genetics, increased rate and extent of shmoo formation PMID:12446563
- STE4 (G protein subunit beta): unspecified, classical genetics, alpha-factor, enhanced rate of alpha-factor induced initiation of polarized growth PMID:21685393
- YJR084W (uncharacterized protein): null, classical genetics, increased rate and extent of shmoo formation PMID:12446563
